glyoxylate catabolic process
Xenopus tropicalis, Gene Ontology annotations

The chemical reactions and pathways resulting in the breakdown of glyoxylate, the anion of glyoxylic acid, HOC-COOH.

Identifier: GO:0009436
Synonyms: glyoxylate breakdown; glyoxylate catabolism; glyoxylate degradation
Parent terms: is a aldehyde catabolic process; is a glyoxylate metabolic process; is a monocarboxylic acid catabolic process
Aspect: biological process
Evidence codes: IBA biological aspect of ancestor

Genes annotated directly (1):
- agxt2 (alanine--glyoxylate aminotransferase 2): involved in, IBA
